Disease: intermediate severe Salla disease
Species: Homo sapiens
Database: GenCC gene-disease validity submissions
Identifier: MONDO:0017737

Genes (1):
- SLC17A5 (solute carrier family 17 member 5): supportive (autosomal recessive, Orphanet) PMID:20301643
